Organism: Homo sapiens
Source: Harmonizome dataset COSMIC Cell Line Gene Mutation Profiles
Set type: cell line
Association: gene-cell line associations by mutation of gene in cell line
Measurement: gene mutation by data aggregation

Genes (384):
AAAS, ABCA12, ADAM28, ADCY6, ADGRB2, ADGRF2P, AFAP1, AFDN, AHNAK2, ALK, AMER3, ANGEL1, ANGPTL3, ANKRD13D, ANKRD34B, ANKS6, AP3D1, ARFGAP2, ARHGAP28, ARHGAP44, ARHGEF18, ASPM, ASTN1, ATM, ATOSA,
ATP2B2, ATP5MC1, ATXN3, AXIN1, BCAR1, BHMT, BOD1L1, C2CD3, C4BPB, CACNA1H, CALN1, CALR, CAPN1, CASKIN1, CATSPER2, CBLB, CCDC141, CCDC15, CCDC62, CCDC66, CD226, CD44, CD52, CD82, CDC123,
CDCA7L, CDH10, CDT1, CES5A, CFAP263, CFTR, CHD8, CIC, CLCNKB, CLEC6A, CLIC5, CLK4, CLNK, CMYA5, CNGA2, CNTNAP3, CNTNAP5, COL4A5, COL6A3, COPS9, CR1, CRIPAK, CSMD3, CTBP1, CTNND1,
CUBN, CXCR3, CYP2A6, CYTH1, D2HGDH, DAAM2, DCAF5, DCBLD1, DCN, DDOST, DDX21, DEFB133, DEPDC7, DNAH5, DNAI7, DNM1L, DNMT3B, DOK7, DSCAML1, DSE, DSG2, DYSF, EGFR, ENAM, ENO4,
ENPP1, EPB41L4A, EPGN, ERLEC1, ETV3, EXOC4, FABP1, FAM234B, FANCL, FAT4, FBXO27, FBXO41, FCRL3, FHOD1, FIBCD1, FLNB, FLT3, FMN2, FRAS1, FRG1, FSTL3, FTSJ3, GALNTL5, GARRE1, GARS1,
GATB, GBP4, GCN1, GLG1, GLIS3, GPC4, GPR50, HACL1, HERC6, HHLA1, HIPK3, HMGB4, HNF4G, HOXB3, HPS6, HSPA4L, HTRA2, HYDIN, IFNL1, IGDCC3, IGF2BP1, IGHMBP2, IKBKE, IL17RC, INTS3,
INTS5, IQSEC1, IQUB, ISM2, ITPRIP, ITSN2, JMJD7-PLA2G4B, KALRN, KCNH1, KCNMB2, KCNMB3, KCNN4, KDM1B, KLHL11, KRT32, KRT72, LAMB4, LRCH3, LRP5, LRRC37A, LSM14A, LSS, MAGEE2, MAGI1, MAML1,
MAP3K4, MAPK6, MAPK8IP1, MARVELD2, MASTL, MCMDC2, MDC1, METAP1D, MFRP, MLEC, MLXIPL, MOCS3, MORN1, MRGPRX1, MROH2A, MRPS23, MUC17, MUC4, MUM1, MXRA8, MYH14, MYL6, MYLK4, MYO18A, MYO18B,
MYO3B, N4BP3, NAGLU, NDST3, NEDD4, NPAS4, NPM3, NPR1, NRDC, NRG3, NRXN2, NSF, NUP58, OC90, OPA1, OPHN1, ORC5, PADI2, PARP3, PAWR, PAX5, PCDHGA6, PCDHGA7, PCDHGA8, PCF11,
PDE4D, PDSS2, PGA4, PGA5, PIGR, PIK3C2G, PIK3R4, PKD1, PKHD1L1, PLEC, PLXNA3, PLXNB2, PNPLA3, POF1B, POLR1B, POLR2J, POU4F1, PPFIA4, PPM1E, PPP1R12A, PPP2R2B, PPP3CC, PRB2, PRCC, PRDM11,
PREX2, PRH2, PRKAG2, PRKG1, PRUNE2, PSG2, PTH2R, PTK7, PTMS, PTPN9, PZP, RAD51C, RANBP17, RBM6, RELT, RHOBTB2, RIMS3, RIPK1, RNF170, RNF213, RTL9, SACK1C, SAMD4B, SBNO2, SCFD2,
SCG2, SCLT1, SCYL1, SDHAF3, SEMA3A, SERPINA6, SF3B4, SH2D4B, SHKBP1, SHROOM2, SIGLEC7, SIGLEC9, SIM1, SIPA1L1, SIX2, SLC14A2, SLC2A1, SLC30A9, SLC35C1, SLC41A1, SLC4A8, SLC5A11, SLC6A13, SLC8A1, SLCO1B1,
SLCO5A1, SLF1, SMARCC1, SMCR8, SMTN, SOAT2, SOX7, SPATA31A1, SPATA31D1, SPATA31D4, SPATA7, SPP2, ST8SIA5, STAB2, STAC2, STAG2, STK24, STXBP2, SYNE1, SYNE2, SYNGR1, SYNJ2BP, TAF1, TAF4B, TARBP1,
TBC1D3, TDP1, TERB1, TFE3, THOC7, TMEM132C, TMUB1, TNFRSF10D, TNN, TNNT1, TP53, TPP2, TPTE, TPTE2, TRERF1, TRIM25, TRIM34, TRIM54, TRIM6-TRIM34, TRIM64C, TRIML2, TRPM3, TRPS1, TSNARE1, TTBK1,
TTC5, TTLL10, TTN, TUBGCP5, TUFM, UBE3B, UBR1, UBTD1, UGT2B4, ULK1, USP33, VIPR1, VLDLR, VPS13B, VPS33B, WDFY3, XAGE3, YJU2B, ZAR1, ZBTB3, ZGPAT, ZIC1, ZKSCAN5, ZNF185, ZNF195,
ZNF256, ZNF441, ZNF461, ZNF646, ZNF69, ZNF714, ZNF776, ZNF814, ZNF862

Gene set: ALL-PO
